relaxation of cardiac muscle
Gallus gallus, Gene Ontology annotations

The process in which the extent of cardiac muscle contraction is reduced.

Identifier: GO:0055119
Parent terms: is a relaxation of muscle
Aspect: biological process
Evidence codes: IEA electronic annotation

Genes annotated directly: involved in, IEA (4):
- ATP1B1 (ATPase Na+/K+ transporting subunit beta 1)
- GSN (gelsolin)
- KCNJ2 (Potassium inwardly rectifying channel subfamily J member 2)
- P2RX4 (purinergic receptor P2X 4)
